Dorsal peduncular area, layer 1
Mus musculus, Enrichr library Allen Brain Atlas

Set type: genes expressed above or below the brain average in a brain structure
Resource: http://www.brain-map.org/

Up-regulated or higher (301):
A3galt2, Aanat, Abcb11, Adamts13, Adck5, Aipl1, Akap7, Akna, Aldh3a1, Aldob, Alpk1, Ambp, Ampd1, Ankdd1b, Ankrd17, Ap1m2, Apold1, Aqp8, Arhgap42, Art3, Aspm, Astl, Atoh1, Bace2, Baiap2l2,
Bard1, Bdp1, Bfsp2, Bivm, Bmp2, Bpifa3, Brpf3, Bst1, C18ORF21, C2ORF50, C3ORF67, C5ORF45, C9ORF116, C9ORF43, Ca1, Cacng1, Caps2, Capsl, Catsperb, Ccl5, Ccnyl1, Cd180, Cd274, Cd68, Cdh16,
Cdkn2a, Cdkn3, Cenpo, Chek1, Chmp6, Cldn19, Cldn9, Clec4a2, Cox15, Cpsf4l, Cry1, Csn3, Cst6, Cyb5r2, Dcst1, Dcstamp, Ddr2, Dhrs9, Dnajc19, Dnmt3l, Dsg1a, Duox1, Dusp2, Dut, E4f1,
Edil3, Elovl7, Endog, Enpp4, Entpd8, Epcam, Eri1, Esr2, Etfdh, Fam180a, Fam3c, Fat4, Fbxl7, Fcer1g, Fer1l5, Figla, Foxi1, Fscn2, Fut7, Gabpa, Gabrr2, Gadd45g, Gata5, Gcat, Gdf15,
Gdpd4, Gemin6, Gimap8, Gjb4, Gk2, Gpat3, Gprc5a, Gprc6a, Grk5, Gtpbp4, Guf1, Gxylt1, Gzma, Hat1, Helt, Hhatl, Hilpda, HIST2H3A, HLA-A, Hoxb4, Hoxc9, Hoxd13, Hspg2, Ifngr2, Igbp1,
Igf1, Igsf1, Il36a, Inhbc, Iqch, Iqck, Kank1, Kcng2, Kcnh6, Kcnk9, KIAA0040, Klhl32, Krt17, Lgr6, Lilrb4a, Lipt1, Lmx1b, Lrch4, Lrrc15, Lrrc25, Ltbp1, Ly9, Lyplal1, Lyzl1, Mamstr,
Map2k2, Mapk12, Marchf1, Marchf11, Matcap1, Mbd4, Mcoln3, Mctp1, Metap1, Mfsd2a, Mlana, Mmp21, Mov10l1, Mrgprd, Myot, Nat8b-ps, Nbeal2, Nccrp1, Neil2, Neurog2, Nhlrc3, Nlrc4, Nme6, Nmur2, Npc1l1,
Nsun3, Nubpl, Nup210l, Nynrin, Oip5, Or1n2, Or4k1, Or51d1, Or52b2, OR7C1, OR8H1, Osbpl11, P2ry14, Padi4, Paox, Pcdh18, Pcdhgb1, Pgap1, Pglyrp3, Pias3, Pkd1l1, Pkp4, Pla2g4d, Plb1, Plch1,
Pld4, Plin3, Pm20d2, Pold1, Polr1h, Ppara, Ppfibp1, Ppp1r35, Ppp1r3b, Ppp1r3f, Ppp3r2, Ppp6c, Prf1, Psma8, Pthlh, Ptpn1, Ptx4, Pum1, R3hdml, Rab44, Rapsn, Rdh12, Rhoh, Rnf183, Rorc,
Rrm1, Rtn4ip1, S100a4, S100g, Sec61b, Selplg, Sema3a, Sema4d, Serpina12, Serpina5, Serpinb13, Sfrp4, Sh2d6, Sirpb1a, Slc12a1, Slc22a2, Slc27a3, Slc35a3, Slc35d2, Slc38a5, Slc40a1, Slc44a5, Slc7a7, SLCO1A2, Smpx,
Sorbs3, Sox17, Srd5a2, Srsf9, Stat2, STRA13, Sun3, Sycp3, Taar6, Taf6l, Tafa4, Tbc1d12, Tbc1d30, Tceanc, Tdrd6, Tdrd7, Teddm1a, Tekt3, Tent4b, Tex9, Tfap2e, Tff3, Tfpi2, Tgds, Tmem69,
Tnfaip2, TNFRSF10A, Tnfsf13b, Tpo, Tprg1, Trp53i13, Ttll6, Txndc17, Usp42, Usp51, Uxt, Vac14, Vcl, Vdr, Vegfb, Vwf, Wdr25, Wdr45, Wdr59, Wif1, Wnt5b, Xirp1, Zfp2, Zfp786, Zkscan2,
ZNF408

Down-regulated or lower (300):
A4gnt, Abhd3, Acsl3, Acsm5, Actr6, Adap2, Adpgk, Adprhl1, Aebp1, Aen, Afp, Agmat, Agtr2, Aldh18a1, Als2cl, Alx1, Ampd2, Ankrd33, Antxr1, Anxa10, Apol6, Araf, Arhgap9, Arrdc2, Aspa,
Atad5, Tat, Atp13a4, Atp2a3, Atp6v1g3, Atp8b3, Bcl2l14, Btd, C11ORF49, C11ORF74, C15ORF48, C16ORF93, C1ORF194, C1ra, C2cd3, C2ORF61, C7ORF34, C7ORF49, C7ORF55, C9ORF156, Ca2, Cabp4, Cachd1, Ccdc137, Ccdc68,
Ccdc8, Ccr7, Cd209a, Cd40, Cdh22, Cdkn2d, Cdnf, Cdx4, Cela2a, Cenpl, Cep152, Chrm2, Ciapin1, Cidec, Cited1, Clca1, Clcnka, Clec4n, Cmtm5, Cndp2, Col15a1, Cpa2, Crot, Csrp3, Cyp2r1,
Dcun1d1, Ddx46, Ddx60, Def6, Dele1, Dnai1, Dnajc12, Dnm3, Dpy19l4, Dtx3l, Dus4l, Edn3, Egflam, Ei24, Eif2ak1, Elovl1, Elovl2, Emb, Ephb4, Esrp2, Etfrf1, Evx2, Exosc4, Fam20a, Fam89a,
Fbn2, Fcgbp, Fgb, Fkbp14, Fkbp7, Fmn1, Fnta, Fsd2, Fshb, Fzd9, G0s2, Gemin7, Gfra4, Gpam, Gpatch2, Gpld1, Greb1, Grk1, Gsto2, Hcn2, Hmg20b, Hoga1, Hormad2, Hpn, Hps6,
Hspb6, Htr4, Htra2, Ifng, Il12rb1, Il33, Insl5, Iqcg, Isl2, Itk, Itpkb, Itprid1, Kcnj10, Kcnk5, Kcnn1, Kctd18, Kctd5, Kif26b, Klb, Klk8, Klrd1, Kprp, Krt16, Krt27, Lamb2,
Lig1, Limk1, LOC100652824, Lrguk, Lrrc39, Lrrc69, Lsm6, Map3k6, Gck, Mastl, Mcc, Med6, Mettl15, Mmp8, Morn2, Mrgprf, Mrps24, Mtmr2, Mtus1, Nexn, Nfkbib, Nfkbie, Nhlh2, Nkapl, Nlrp12,
Nr1h3, Nsmaf, Nudt12, Nudt17, Numa1, Nup37, Nxt2, Oca2, Ogg1, Oplah, OR51T1, Or52d1, Orc3, Osbpl6, Otud7b, Oxnad1, Paqr7, Pawr, Pdcd1lg2, Pglyrp1, Pgp, Phf10, Pla2g10, Pla2g4b, Pla2r1,
Plekha4, Plekhg3, Plk1, Pmvk, Pnpla3, Pnpla7, Poll, Pop7, Popdc2, Pou2af1, Ppp1r14d, Ppp4r1, Prkd1, Prodh2, Prox2, Prr15, Prss33, Prss36, Prss42, Ptprcap, Rabl2, Rbm8a, Rbms3, Rbpms2, Rcan3,
Rfwd3, Rhbdf2, Rhog, Riiad1, Rassf4, Rinl, Romo1, Rtel1, Saxo4, Scx, Sdsl, Septin6, Sftpd, Sgo1, Sh2b2, Sharpin, Shbg, Sigmar1, Sirt6, Sla2, Slc39a8, Slc3a1, Slc43a1, Slc4a2, Slc7a10,
Slitrk6, Snx31, Sox21, Spata4, Spdya, Spg7, Spink5, Spz1, St6galnac1, St8sia6, Stat1, Stoml3, Taf7l, Tcf19, Tgif1, Tie1, Tll1, Tlr3, Tmc5, Tmem154, Tmem213, Tmem63a, Tmprss4, Tnni1, Tnni2,
Tnrc6a, Trim28, Trim42, Triobp, Tsfm, Tssk4, Ttll7, Txnl4a, Ube2d2a, Ube2i, Ube2r2, Ush1c, Ush2a, Uspl1, Vsig1, Vsig8, Wdpcp, Wdr64, Wnt10b, Zcchc4, Zcwpw2, Zfp322a, Zfp326, Zfp512, Zfp92
